Organism: Nakaseomyces glabratus CBS 138
Source: Candida Genome Database phenotype annotations

Genes whose perturbation gives this phenotype (3):
- FKS2: gain of function, haploid, classical genetics PMID:20421445; gain of function, unknown ploidy, classical genetics PMID:34377983
- RSB1 (phospholipid-translocating ATPase RSB1): overexpression, haploid, classical genetics, in BG2 but not in strains CBS138 or 2001 PMID:40622137
- FKS1 (1,3-beta-D-glucan synthase): gain of function, haploid, classical genetics PMID:20421445; gain of function, haploid, classical genetics PMID:20368396

Phenotype: resistance to chemicals: increased (anidulafungin)
Parent terms: is a resistance to chemicals: increased
